Fructose
Homo sapiens, Harmonizome dataset MW Enzyme Metabolite Associations

A ketohexose that is an isomer of glucose. (Chemical Entities of Biological Interest Ontology, CHEBI_28757)

Link: https://www.kegg.jp/entry/C00095
Set type: metabolite
Association: protein-metabolite associations from low-throughput or high-throughput metabolomics studies
Measurement: association by data aggregation

Genes (8):
GAA, HK1, HK2, HK3, KHK, MGAM, SI, SORD
